Organism: Homo sapiens
Source: Rat Genome Database disease ontology annotations
Evidence codes: EXP inferred from experiment; IAGP association of genotype and phenotype; IMP mutant phenotype; ISO sequence orthology; ISS sequence or structural similarity

Genes annotated directly (63):
- ADAMTS18 (ADAM metallopeptidase with thrombospondin type 1 motif 18): IAGP from ClinVar PMID:25741868
- AHI1 (Abelson helper integration site 1): IAGP from ClinVar; IAGP from ClinVar PMID:15322546
- AIPL1 (AIP like 1 HSP90 co-chaperone): IAGP from ClinVar PMID:10615133; IAGP PMID:10615133; IAGP from ClinVar PMID:10873396; 7 more | treatment, IMP PMID:19710705
- AL162586.1: IAGP from ClinVar PMID:25741868
- ALMS1 (ALMS1 centrosome and basal body associated protein): IAGP from ClinVar PMID:25741868
- CCT2 (chaperonin containing TCP1 subunit 2): IAGP from ClinVar; ISS from MouseDO
- CEP290 (centrosomal protein 290): IAGP from ClinVar; IAGP from ClinVar PMID:16199547; IAGP from ClinVar PMID:16682970; 17 more
- CFAP410 (cilia and flagella associated protein 410): IAGP from ClinVar
- CRB1 (crumbs cell polarity complex component 1): EXP from CTD PMID:11389483; IAGP from ClinVar; IAGP from ClinVar PMID:10508521; 37 more
- CRB2 (crumbs cell polarity complex component 2): ISO PMID:24339791
- CRX (cone-rod homeobox): EXP from CTD PMID:9537410; IAGP from ClinVar PMID:25741868; IAGP from ClinVar PMID:26872967
- ENG (endoglin): IAGP from ClinVar PMID:25741868
- GPHN (gephyrin): IAGP from ClinVar PMID:25741868; IAGP from ClinVar PMID:28492532
- GRM6 (glutamate metabotropic receptor 6): IAGP from ClinVar PMID:30718709
- GUCA1B (guanylate cyclase activator 1B): IAGP from ClinVar PMID:25445212
- GUCY2D (guanylate cyclase 2D, retinal): IAGP from ClinVar; IAGP from ClinVar PMID:10766140; IAGP from ClinVar PMID:10951519; 9 more
- HBB (hemoglobin subunit beta): IAGP from ClinVar PMID:12000828
- HCFC1 (host cell factor C1): IAGP from ClinVar PMID:25741868
- HRAS (HRas proto-oncogene, GTPase): IAGP from ClinVar PMID:16170316
- IFT140 (intraflagellar transport 140): IAGP from ClinVar PMID:25741868
- IFT38 (intraflagellar transport 38): IAGP from ClinVar PMID:26820066
- IMPDH1 (inosine monophosphate dehydrogenase 1): EXP from CTD PMID:16384941; IAGP from ClinVar PMID:30718709
- INPP5E (inositol polyphosphate-5-phosphatase E): IAGP from ClinVar PMID:23034536
- IQCB1 (IQ motif containing B1): IAGP from ClinVar; IAGP from ClinVar PMID:15723066; IAGP PMID:21220633; 3 more
- LCA5 (lebercilin LCA5): IAGP from ClinVar; IAGP from ClinVar PMID:17546029; IAGP from ClinVar PMID:17576681; 3 more
- LOC107133510: IAGP from ClinVar PMID:12000828
- LOXHD1 (lipoxygenase homology PLAT domains 1): IAGP from ClinVar PMID:16199547
- LRAT (lecithin retinol acyltransferase): EXP from CTD PMID:19339306; IAGP from ClinVar PMID:24033266; IAGP from ClinVar PMID:37510321
- LRP5 (LDL receptor related protein 5): IAGP from ClinVar PMID:28492532
- MT-ATP6 (mitochondrially encoded ATP synthase 6): IAGP from ClinVar PMID:16217706; IAGP from ClinVar PMID:19626676; IAGP from ClinVar PMID:25037980; 1 more
- MT-ND1 (mitochondrially encoded NADH dehydrogenase 1): IAGP from ClinVar PMID:15466014
- MT-ND5 (mitochondrially encoded NADH dehydrogenase 5): IAGP from ClinVar PMID:18977334; IAGP from ClinVar PMID:20018511
- MT-ND6 (mitochondrially encoded NADH dehydrogenase 6): IAGP from ClinVar PMID:25741868
- MT-TM (mitochondrially encoded tRNA methionine): IAGP from ClinVar PMID:10590437
- MT-TS2 (mitochondrially encoded tRNA serine 2 (AGU/C)): IAGP from ClinVar PMID:10590437
- MYO7A (myosin VIIA): IAGP PMID:21901789
- NBAS (NBAS subunit of NRZ tethering complex): IAGP from ClinVar PMID:25741868
- NMNAT1 (nicotinamide nucleotide adenylyltransferase 1): EXP from CTD PMID:22842227; IAGP from ClinVar; IAGP from ClinVar PMID:20301475; 2 more
- NPHP1 (nephrocystin 1): IAGP from ClinVar PMID:10839884
- NPHP4 (nephrocystin 4): IAGP from ClinVar
- NPR2 (natriuretic peptide receptor 2): IAGP from ClinVar PMID:22691581
- NR2E3 (nuclear receptor subfamily 2 group E member 3): IAGP from ClinVar PMID:10655056
- OTX2 (orthodenticle homeobox 2): IAGP from ClinVar PMID:25741868
- PALS1 (protein associated with LIN7 1, MAGUK p55 family member): ISS from MouseDO
- PDE6A (phosphodiesterase 6A): IAGP from ClinVar
- PROM1 (prominin 1): IAGP from ClinVar PMID:16199547
- PRPF31 (pre-mRNA processing factor 31): IAGP from ClinVar PMID:30718709
- PRPH2 (peripherin 2): IAGP PMID:23847139
- RD3 (RD3 regulator of GUCY2D): IAGP PMID:22531706
- RDH12 (retinol dehydrogenase 12): IAGP from ClinVar PMID:15322982; IAGP from ClinVar PMID:25741868; IAGP from ClinVar PMID:28492532
- RGS9 (regulator of G protein signaling 9): IAGP from ClinVar PMID:14702087
- RIMS1 (regulating synaptic membrane exocytosis 1): IAGP from ClinVar PMID:25741868
- RP2 (RP2 activator of ARL3 GTPase): IAGP from ClinVar; IAGP from ClinVar PMID:17576681
- RPE65 (retinoid isomerohydrolase RPE65): EXP from CTD PMID:19339306; IAGP from ClinVar; IAGP from ClinVar PMID:10090910; 37 more
- RPGR (retinitis pigmentosa GTPase regulator): IAGP from ClinVar PMID:25741868 | treatment, ISO PMID:20384479
- RPGRIP1 (RPGR interacting protein 1): EXP from CTD PMID:11283794; IAGP from ClinVar; IAGP from ClinVar PMID:11528500; 2 more
- RPGRIP1L (RPGRIP1 like): IAGP from ClinVar PMID:25741868
- SLC38A8 (solute carrier family 38 member 8): IAGP from ClinVar PMID:17576681
- SPAG8 (sperm associated antigen 8): IAGP from ClinVar PMID:22691581
- SPATA7 (spermatogenesis associated 7): EXP from CTD PMID:19268277; IAGP from ClinVar; IAGP from ClinVar PMID:16199547; 3 more
- TULP1 (TUB like protein 1): IAGP from ClinVar; IAGP from ClinVar PMID:10549638; IAGP from ClinVar PMID:15024725; 3 more
- USH2A (usherin): IAGP from ClinVar PMID:10729113; IAGP from ClinVar PMID:17085681; IAGP from ClinVar PMID:25445212; 1 more
- USP45 (ubiquitin specific peptidase 45): IAGP from ClinVar PMID:25741868

Further genes annotated to more specific terms (17):
DDHD2 POU1F1 ROM1 TUBB4B IFT54 TTC21B KCNJ13 TMEM218 LMAN1 SDCCAG8 GDF6 WDR19 MKS1 ABCA4 CNNM4 WT1 CEP164

Disease: Leber congenital amaurosis
A retinal disease that is characterized by nystagmus, sluggish or no pupillary responses, and severe vision loss or blindness.
Identifier: DOID:14791
Synonyms: congenital amaurosis of retinal origin; congenital retinal blindness; dysgenesis neuroepithelialis retinae; hereditary epithelial dysplasia of retina; hereditary retinal aplasia; heredoretinopathia congenitalis
Parent terms: is a physical disorder; is a retinal disease; is a Hereditary Eye Diseases
Child terms with annotated genes: Senior-Loken syndrome (11); Leber congenital amaurosis 19 (1); Leber congenital amaurosis 9 (1); Leber congenital amaurosis 2 (2); Leber congenital amaurosis 1 (9); Leber congenital amaurosis 8 (1); Leber congenital amaurosis 12 (1); Leber congenital amaurosis 16 (1); Leber congenital amaurosis 14 (2); Leber congenital amaurosis 15 (1); Leber congenital amaurosis 5 (2); Leber congenital amaurosis 11 (1); Leber congenital amaurosis 17 (1); Leber congenital amaurosis 10 (2); Leber congenital amaurosis 6 (2); Leber congenital amaurosis 13 (1); Leber congenital amaurosis 3 (1); Leber congenital amaurosis 4 (1); Leber congenital amaurosis 7 (1); retinitis pigmentosa 7 (3); Leber congenital amaurosis with early-onset deafness (1); spondyloepiphyseal dysplasia, sensorineural hearing loss, intellectual developmental disorder, and Leber congenital amaurosis (1); Amaurosis Hypertrichosis (1)
